tryptophanyl-tRNA aminoacylation
Candida albicans SC5314, Gene Ontology annotations

The process of coupling tryptophan to tryptophanyl-tRNA, catalyzed by tryptophanyl-tRNA synthetase. The tryptophanyl-tRNA synthetase is a class-I synthetase. The activated amino acid is transferred to the 2'-OH group of a tryptophan-accetping tRNA. The 2'-O-aminoacyl-tRNA will ultimately migrate to the 3' position via transesterification.

Identifier: GO:0006436
Parent terms: is a tRNA aminoacylation for protein translation
Child terms with annotated genes: mitochondrial tryptophanyl-tRNA aminoacylation (1)
Aspect: biological process
Evidence codes: IBA biological aspect of ancestor; IEA electronic annotation

Genes annotated directly (2):
- MSW1 (tryptophan--tRNA ligase): acts upstream of or within, IEA
- WRS1 (tryptophan--tRNA ligase): acts upstream of or within, IEA | involved in, IBA
